# small ribosomal subunit (GO:0015935)

Organism: Drosophila melanogaster
Source: FlyEnrichr library GO Cellular Component 2018
Set type: genes annotated to a Gene Ontology cellular component

Genes (52):
CG4866 eIF2A eIF2D LTV1 MCTS1 mRpS14 mRpS16 mRpS18A mRpS18C mRpS5 mRpS9 Rack1 RpL40 RpS10a RpS10b RpS11 RpS12 RpS13 RpS14a RpS14b RpS15 RpS15Aa RpS15Ab RpS16 RpS17
RpS18 RpS19a RpS19b RpS2 RpS20 RpS21 RpS23 RpS24 RpS25 RpS26 RpS27 RpS27A RpS28-like RpS28a RpS28b RpS29 RpS3 RpS30 RpS3A RpS4 RpS5a RpS5b RpS6 RpS7 RpS8
RpS9 sta
